# autosomal recessive limb-girdle muscular dystrophy type 2Y

Organism: Homo sapiens
Source: Alliance of Genome Resources disease annotations
Evidence codes: IAGP association of genotype and phenotype

An autosomal recessive limb-girdle muscular dystrophy that has material basis in homozygous mutation in the TOR1AIP1 gene on chromosome 1q24.

Associated genes (1):
- TOR1AIP1 (torsin 1A interacting protein 1): implicated, IAGP

Identifier: DOID:0110289
Synonyms: autosomal recessive muscular dystrophy due to LAP1B deficiency; autosomal recessive muscular dystrophy due to Torsin-1A-interacting protein 1 deficiency; autosomal recessive myopathy with rigid spine and distal joint contractures; LGMD2Y; limb-girdle muscular dystrophy type 2Y; MRRSDC
Parent terms: is a autosomal recessive limb-girdle muscular dystrophy
